microRNA: gga-miR-27b-3p
Species: Gallus gallus
Database: miRDB v6.0
Method: targets predicted by MirTarget, scored from 50 to 100; a score above 80 is most likely real

Predicted targets, score 80 to 90 (231):
ABAT, ABL2, ACLY, ACP2, ADAM22, AFF4, AGTPBP1, AKR1B1, AMD1, AMOTL2, ANKRD9L, APPBP2, ARB2A, ARHGAP19, ARMH4, ARNTL, ATF7IP, ATRIP, ATRNL1, BCR, BEND7, BICC1, BRWD3, BTG2, C12orf75,
C15ORF40, C2H9ORF30, CAB39, CABLES2, CACNA2D3, CALCR, CBLB, CCBE1, CCDC28A, CCM2, CCNK, CD247, CDH11, CDH5, CDR2, CENPE, CEP170, CEP85L, CFAP44, CHCHD4, CHD7, CLEC16A, CLEC3A, CNR1, CNTRL,
COQ7, CPEB3, CPOX, CRKL, CSRP2, DEAF1, DEGS2, DKK2, DLL4, DNAJB14, DNM1L, DPH6, EDIL3, EIF4ENIF1, ELAVL2, ERI1, FAM131A, FAM133B, FAM78A, FAM91A1, FGL2, FOXO1, FSHB, FUBP1, GABRA3,
GATM, GNS, GOLM1, GOSR2, GPR12, GPR174, GRB2, GRIN2A, GSPT2, HACD3, HAGHL, HMGCR, HOXA5, IDH1, IKZF5, IL8L1, INPP5E, INSIG2, INSR, ISL1, JADE3, JMJD1C, KALRN, KBTBD8, KCNJ6,
KCNK5, KCNMA1, KDELC2, KDM3A, KIAA0319L, KLF3, KPNB1, LARGE1, LCLAT1, LCOR, LIMA1, LIMK2, LNX1, LOC107049024, LOC107051846, LOC107054332, LOC423176, LOC770248, LSMEM1, MAD2L1BP, MAP1B, MARCHF3, MARK1, MDN1, MESP1,
MIER2, MIPOL1, MKNK1, MRPL48, MRPS25, MTFP1, MYH10, NF1, NFATC1, NFATC3, NFE2L2, NOVA1, NR6A1, OPN3, OSBPL10, P2RX7, PAIP2B, PANK1, PCDH17, PCNX1, PCSK5, PDE8B, PDIA5, PDPK1, PDXK,
PDZK1P1, PIF1, PLA2G4B, PLA2G6, PLEKHJ1, PNISR, PPM1D, PPP1CC, PPP4R4, PRDM16, PRKCB, PRTFDC1, PTPRB, PXN, RAB14, RAB39B, RAP1B, RAPGEF2, RASSF3, RBKS, RCOR1, RELN, RGS3, RICTOR, RIPOR2,
RNF152, RNF168, RUFY3, RXRA, SCYL2, SDC3, SEMA7A, SEPTIN11, SEPTIN2, SERINC5, SIK1, SLC35F4, SLC45A4, SLC7A7, SLC9A6, SLCO5A1, SLIT2, SLITRK1, SMAP1, SNX12, SOUL, SS18L1, ST3GAL6, STAG1, STXBP5,
SYNE3, SYNGAP1, TAB3, TADA2B, TDRP, TEAD1, THPO, TMEM200C, TMEM240, TMEM87B, TOR4A, TPRA1, TRAM2, TRIL, UBE2N, UGCG, UHRF1BP1, VAV3, VNN2, WBP2, WDR45B, WDR62, WNT2B, XPA, ZBTB26,
ZBTB43, ZBTB48, ZDHHC17, ZFHX3, ZNF106, ZNF608

Predicted targets, score 90 to 100 (191):
ABHD17C, ACTA2, ADCY7, ADGRD1, ADH1C, AIF1L, ANKIB1, ANKS1A, APAF1, ARFGEF1, ARHGAP18, ARL5B, ARNT2, ATAD2B, BBX, BCL7A, BLTP1, BMP2K, C19orf12, CABP1, CAPN15, CBFB, CCSER1, CHKA, CIPC,
CLCN3, COL21A1, COL5A1, CREB1, CREBRF, CREM, CTBPL, DCDC2, DHRS12, DNAAF9, DNAJC13, DOT1L, DTNA, DYNLT1, E2F7, EDEM3, EHD4, EIF5, ELFN2, ELL2, EPB41, ERG, ETNK1, EYA4, FAM102A,
FAM184A, FAM234B, FAM69A, FBLN5, FBXO42, FBXW7, FLRT3, FRS3, FUT9, GAB1, GATA2, GCC2, GMPS, GNA13, GPAM, GPR135, GRIA4, GRM5, GXYLT1, HAPLN1, HIVEP3, HRH3, IBA57, IKBKB, IL1RL2,
IPPK, ITSN2, KAT2B, KCNA6, KCNK2, KCTD8, KIAA1958, KIF18A, KITLG, KLHL32, KPNA3, LARP4, LIMK1, LMLN, LOC427400, LONRF1, LPIN1, LZTS3, MAF, MFSD13A, MIA2, MICU3, MIOS, MKNK2, MMD,
MPC1L, MRPS35, MYEF2, NABP1, NAV2, NCOA7, NEK6, NKTR, NR5A2, NRBF2, NRP2, NUP210, ONECUT2, PALM2AKAP2, PARP11, PCMT1, PDE10A, PDE3B, PDE7B, PDGFRA, PDS5B, PELI2, PFKFB4, PIGA, PIP5K1B,
PIP5K1C, PLCL2, PLK2, PLPP3, PLXND1, PPARG, PPIF, PPP4R2, PRDM11, PROM1, PTGER3, QSER1, RAB9A, RABGGTB, RASGEF1C, RASSF8, REPS1, RETREG3, RGS1, RGS7, RNF130, RNF34, RORA, RPGRIP1L, RPS6KA5,
RREB1, RSBN1L, SEMA6A, SERBP1, SLC25A25, SLC6A1, SMOC2, SNN, SORL1, SOX3, SPRY2, SRGAP2, SSBP2, STAC, STX2, SUCO, SUGP1, SYT1, SZRD1, TARDBP, TCIM, TMCC1, TMEM120B, TNPO1, TRERF1,
TRIM23, TROVE2, TXLNG, UBE2V1, UBE4A, UNKL, USP42, USP8, VGLL1, WDR31, WSB1, XAF1, ZBTB42, ZCCHC24, ZMYM4, ZNF800

Transcript models since retired from RefSeq, score 80 or more (250):
XM_015299996 XM_004937283 XM_015288157 XM_015295865 XM_015277293 XM_415922 XM_015288180 XM_015287107 XM_015284335 XM_015276092 XM_004939076 XM_015292375 XM_015278888 XM_015295708 XM_015279387 XM_015297029 XM_418070 XM_015284482 XM_015294265 XM_015279796 XM_015294519 XM_015291944 XM_004949695 XM_015277811 XM_015297630
XM_004949690 XM_015291604 XM_015288169 XM_015297618 XM_015300252 XM_004947083 XM_422703 XM_015291974 XM_015288391 XM_015278804 XM_015282943 XM_015292931 XM_015293079 XM_015297633 XM_416915 XM_015297806 XM_015285328 XM_015285389 XM_015295729 XM_015281171 XM_004936599 XM_015289410 XM_015295701 XM_015295787 XM_015288177
XM_015277659 XM_015276724 XM_015286046 XM_015300256 XM_015286975 XM_015298976 XM_015291195 XM_015297573 XM_015280279 XM_015297616 XM_015294262 XM_015278805 XM_015276090 XM_015281146 XM_015285326 XM_015283946 XM_015295716 XM_015281155 XM_015284968 XM_015300022 XM_015278509 XM_015297619 XM_015297626 XM_015288147 XM_015292804
XM_015277658 XM_015279789 XM_004948746 XM_015295800 XM_015291600 XM_015289373 XM_414420 XM_004947774 XM_015285750 XM_004938302 XM_015281230 XM_015293077 XM_015284477 XM_015289550 XM_015285321 XM_015288164 XM_015288148 XM_015297620 XM_015280277 XM_015279494 XM_015284480 XM_425084 XM_015296201 XM_415545 XM_015275216
XM_015299993 XM_015288156 XM_015297629 XM_015297608 XM_015294264 XM_015297634 XM_015288150 XM_015280736 XM_015285054 XM_015283899 XM_015302242 XM_004947772 XM_004941185 XM_015285037 XM_003641349 XM_015280698 XM_015276578 XM_015297609 XM_015284479 XM_004934531 XM_015286166 XM_015283812 XM_418494 XM_015275207 XM_015292933
XM_015288966 XM_015300017 XM_015275215 XM_015286013 XM_015287106 XM_015297614 XM_015275208 XM_015284958 XM_415449 XM_015279655 XM_015295378 XM_015284478 XM_015288155 XM_004935554 XM_015297627 XM_015291603 XM_015297613 XM_015289372 XM_015280274 XM_015279656 XM_015275946 XM_015275206 XM_015288175 XM_004937284 XM_015297625
XM_015297610 XM_015279761 XM_015282543 XM_004946814 XM_015294493 XM_015295676 XM_015283900 XM_015279386 XM_416715 XM_015281144 XM_015282541 XM_015295376 XM_015297087 XM_015292027 XM_015292374 XM_015284946 XM_015295740 XM_015285324 XM_015285325 XM_015285322 XM_015297632 XM_015297624 XM_015292041 XM_015287920 XM_015288190
XM_015287478 XM_015300776 XM_015275786 XM_015297612 XM_015284475 XM_015283984 XM_015283863 XM_004936467 XM_015290743 XM_015280276 XM_015292373 XM_015295703 XM_015282946 XM_015275840 XM_015280285 XM_015292018 XM_015291601 XM_015282623 XM_004945923 XM_015288153 XM_015297085 XM_015300003 XM_015277657 XM_015281265 XM_015299865
XM_015288333 XM_015293158 XM_004947117 XM_015280286 XM_015285327 XM_015293232 XM_004944391 XM_004941321 XM_015279699 XM_004945922 XM_015292021 XM_015286014 XM_015296314 XM_015293465 XM_015281161 XM_015277812 XM_015296202 XM_015294263 XM_015278887 XM_004936438 XM_015287921 XM_015288151 XM_015294520 XM_004936468 XM_004946813
XM_015275115 XM_001233497 XM_015278889 XM_015285323 XM_015283456 XM_015299096 XM_015284481 XM_015284094 XM_015279794 XM_015278807 XM_015284948 XM_413970 XM_004944723 XM_015288338 XM_015288343 XM_015285818 XM_015297611 XM_015276923 XM_015282845 XM_015287964 XM_015297961 XM_015292803 XM_015295674 XM_015297615 XM_015277815
